# G protein-coupled bile acid receptor activity

Organism: Homo sapiens
Source: Gene Ontology annotations
Aspect: molecular function
Evidence codes: IBA biological aspect of ancestor; IDA direct assay; IEA electronic annotation; NAS non-traceable author statement

Combining with an extracellular bile acid and transmitting the signal across the membrane by activating an associated G-protein; promotes the exchange of GDP for GTP on the alpha subunit of a heterotrimeric G-protein complex.

Genes annotated directly (3):
- GPBAR1 (G protein-coupled bile acid receptor 1): enables, NAS PMID:12419312; IDA (happens during cellular response to bile acid; has input taurolithocholic acid) PMID:12524422; IDA (has input GNAS; part of adenylate cyclase-activating G protein-coupled bile acid receptor signaling pathway) PMID:32698187; IDA (has input GNAS; part of adenylate cyclase-activating G protein-coupled bile acid receptor signaling pathway) PMID:32747649; 2 more
- MRGPRE (MAS related GPR family member E): enables, IDA (part of adenylate cyclase-activating G protein-coupled bile acid receptor signaling pathway; occurs in plasma membrane) PMID:40446798; IEA
- MRGPRX4 (MAS related GPR family member X4): enables, IDA (has input GNAQ; part of phospholipase C-activating G protein-coupled receptor signaling pathway; part of sensory perception of itch; occurs in plasma membrane) PMID:31068464; IDA (has input GNAQ; part of phospholipase C-activating G protein-coupled receptor signaling pathway; part of sensory perception of itch; occurs in plasma membrane) PMID:31500698; IDA (has input GNAQ; part of phospholipase C-activating G protein-coupled receptor signaling pathway) PMID:34789874; IDA (has input GNAQ; part of phospholipase C-activating G protein-coupled receptor signaling pathway; part of sensory perception of itch) PMID:38718132; 1 more

Identifier: GO:0038182
Synonyms: G-protein coupled bile acid receptor activity
Parent terms: is a G protein-coupled receptor activity
